Gene list: Asbestosis
Species: Homo sapiens
Database: Harmonizome dataset DISEASES Text-mining Gene-Disease Association Evidence Scores 2025
Description: A pneumoconiosis caused by inhalation and retention of asbestos fibers. (Human Disease Ontology, DOID_10320)
Set type: disease
Association: gene-disease associations from automated text-mining of biomedical literature
Measurement: association by text-mining

Genes (164):
MSLN, CALB2, IL1B, CASP1, MUC5B, NLRP3, EFEMP1, TGFB1, IL18, SFTPC, NLRC4, TNF, SPP1, IL6, PYCARD, AIM2, CTSB, BAP1, FN1, HMGB1, CXCL8, IL1A, TP53, GSTM1, OGG1,
MUC1, NOX4, NLRP1, NF2, IL13, KIF18A, WT1, IFNG, CDKN2A, KRT5, SFTPD, TXN, IL10, IL1R1, TXNIP, SOD3, CD4, CCL2, MARCO, CASP5, TERT, IL5, NLRP7, IL4, PARN,
NLRP6, FAM13A, SFTPA2, ALB, NLRP12, CD8A, PANX1, CEACAM5, TLR4, RTEL1, ENOX2, ACE, JUN, IL33, MMP7, TOLLIP, MMP9, AKT1, ABCA3, CHI3L1, SERPINA1, MCAT, ACO2, BCL2, ELMOD2,
MEFV, NAIP, SCGB1A1, NLRP4, NLRP10, NFKB1, CRP, SPPL2C, EGFR, PTGER4, EPHX1, IL17A, GSTP1, HMOX1, CCL18, P2RX7, DPP9, CARD8, CCL3, MCU, ATP11A, CARD18, CHIT1, NKX2-1, KCNK6,
SEPTIN7, PTGS2, MYD88, SFTPA1, KAZALD1, MMP12, NOD2, TIMP1, CCL5, CTSS, CIITA, EGF, IL2, CYBB, CCN2, DKC1, CASP3, CXCL1, CSF2, GPX3, MMP2, MPO, NLRC5, NLRX1, XRCC1,
CYCS, PIK3CD, GSDMD, TLR2, PIK3CB, CCL4, PIK3CG, IAPP, PDGFA, MTOR, GPX2, PIK3CA, STAT3, CCL11, CASP8, PDPN, FASLG, CDH1, IGF1, RASSF1, GPX6, GPX5, KRAS, GPX8, TINF2,
GPX7, IL4I1, CASP9, NAA11, PTPRC, GREM1, TRPM2, HPGDS, HGF, CTNNB1, GCSH, COL1A2, BCL2L1, THBD
